mmu-miR-1912-5p
Mus musculus, DIANA-TarBase v9

Targets supported by HITS-CLIP (5):
Hspa9, Rb1, Smg1, Tent5a, Tnrc6a
